# C14orf166

Organism: Homo sapiens
Source: miEAA, NPInter precursor

microRNAs (2):
hsa-mir-107 hsa-mir-6838
